Compounds and their targets, DGIdb
Organism: Homo sapiens

Oxindole derivative 2: LRRK2 (TTD)
Oxindole derivative 4: LRRK2 (TTD)
PMID28117607-Compound-4: LRRK2 (TTD)
PMID28117607-Compound-7: LRRK2 (TTD)
Pyridopyrimidinone derivative 1: LRRK2 (TTD)
Pyridopyrimidinone derivative 3: LRRK2 (TTD)
Pyrrolo-pyrimidine derivative 10: LRRK2 (TTD)
Pyrrolo-pyrimidine derivative 8: LRRK2 (TTD)
JAK3 INHIBITOR VI: LRRK2 (inhibitor; GuideToPharmacology)
LRRK2-IN-1: LRRK2 (inhibitor; GuideToPharmacology)
JH-XII-03-02: LRRK2 (inhibitor; GuideToPharmacology)
XL01126: LRRK2 (inhibitor; GuideToPharmacology)
GNE-9605: LRRK2 (inhibitor; GuideToPharmacology)
PF-06454589: LRRK2 (inhibitor; GuideToPharmacology)
EB-42486: LRRK2 (inhibitor; GuideToPharmacology)
PF-06447475: LRRK2 (inhibitor; GuideToPharmacology)
MLI-2: LRRK2 (inhibitor; GuideToPharmacology)
GNE-7915: LRRK2 (inhibitor; GuideToPharmacology); TTK (inhibitor; GuideToPharmacology)
GNE-0877: LRRK2 (inhibitor; GuideToPharmacology, TTD)
COMPOUND 5 [PMID: 22533316]: LSS (inhibitor; GuideToPharmacology)
RO 48-8071: LSS (inhibitor; GuideToPharmacology)
COMPOUND 1 [PMID: 22533316]: LSS (inhibitor; GuideToPharmacology)
COMPOUND 9 [PMID: 22533316]: LSS (inhibitor; GuideToPharmacology)
COMPOUND 3 [PMID: 22533316]: LSS (inhibitor; GuideToPharmacology)
COMPOUND 6 [PMID: 22533316]: LSS (inhibitor; GuideToPharmacology)
COMPOUND 4 [PMID: 22533316]: LSS (inhibitor; GuideToPharmacology)
COMPOUND 7 [PMID: 22533316]: LSS (inhibitor; GuideToPharmacology)
COMPOUND 10 [PMID: 22533316]: LSS (inhibitor; GuideToPharmacology)
COMPOUND 1 [GOTTELAND ET AL., 1997]: LSS (inhibitor; GuideToPharmacology)
COMPOUND 8 [PMID: 22533316]: LSS (inhibitor; GuideToPharmacology)
Anti-LT alpha: LTA (TTD)
PATECLIZUMAB: LTA (inhibitor; ChEMBL)
4-METHOXYPHENOXYBENZENE: LTA4H (DTC)
4-(4-METHOXYPHENOXY)PHENOL: LTA4H (DTC)
4-(4-ETHOXYPHENOXY)PHENOL: LTA4H (DTC)
DIPHENYLETHER: LTA4H (DTC)
ANTIINFLAMMATORY AGENTS: LTA4H (NCI)
DG051: LTA4H (TdgClinicalTrial)
4-OME-ARM1: LTA4H (activator; GuideToPharmacology)
ACEBILUSTAT: LTA4H (inhibitor; ChEMBL, GuideToPharmacology, TTD)
